microRNA set: cardiac muscle tissue morphogenesis (GO:0055008)
Species: Mus musculus
Database: miEAA, GO Annotations indirect mature

microRNAs (46):
mmu-miR-1195, mmu-miR-1199-5p, mmu-miR-124-3p, mmu-miR-125b-1-3p, mmu-miR-129-5p, mmu-miR-130a-3p, mmu-miR-139-5p, mmu-miR-146a-3p, mmu-miR-146a-5p, mmu-miR-146b-5p, mmu-miR-15a-5p, mmu-miR-17-5p, mmu-miR-1894-5p, mmu-miR-1897-5p, mmu-miR-19a-3p, mmu-miR-19b-3p, mmu-miR-200b-3p, mmu-miR-200c-3p, mmu-miR-20a-5p, mmu-miR-27a-3p, mmu-miR-298-5p, mmu-miR-3089-5p, mmu-miR-3090-3p, mmu-miR-329-3p, mmu-miR-335-3p,
mmu-miR-3473c, mmu-miR-34a-3p, mmu-miR-34a-5p, mmu-miR-34c-5p, mmu-miR-362-3p, mmu-miR-362-5p, mmu-miR-363-5p, mmu-miR-378b, mmu-miR-380-3p, mmu-miR-466f-3p, mmu-miR-466i-3p, mmu-miR-501-5p, mmu-miR-509-5p, mmu-miR-5107-5p, mmu-miR-5135, mmu-miR-541-5p, mmu-miR-590-3p, mmu-miR-687, mmu-miR-709, mmu-miR-9-5p, mmu-miR-92a-3p
